KCNJ3
Homo sapiens, miEAA, NPInter mature

microRNAs (27):
hsa-miR-3149, hsa-miR-374a-3p, hsa-miR-4330, hsa-miR-513b-5p, hsa-miR-567, hsa-miR-488-3p, hsa-miR-499a-3p, hsa-miR-7-1-3p, hsa-miR-487a-3p, hsa-miR-494-3p, hsa-miR-3065-3p, hsa-miR-380-3p, hsa-miR-2054, hsa-miR-495-3p, hsa-miR-383-5p, hsa-miR-361-3p, hsa-miR-7-2-3p, hsa-miR-297, hsa-miR-374b-3p, hsa-miR-675-3p, hsa-miR-223-3p, hsa-miR-548o-3p, hsa-miR-590-3p, hsa-miR-1323, hsa-miR-2115-3p,
hsa-miR-570-3p, hsa-miR-3074-3p
